L-alanine transmembrane transporter activity
Mus musculus, Gene Ontology annotations

Enables the transfer of L-alanine from one side of a membrane to the other. L-alanine is the L-enantiomer of 2-aminopropanoic acid.

Identifier: GO:0015180
Parent terms: is a L-amino acid transmembrane transporter activity; is a alanine transmembrane transporter activity
Aspect: molecular function
Evidence codes: IBA biological aspect of ancestor; IDA direct assay; IEA electronic annotation; ISO sequence orthology; ISS sequence or structural similarity

Genes annotated directly (9):
- Slc1a4 (solute carrier family 1 (glutamate/neutral amino acid transporter), member 4): enables, IBA; IEA; ISO
- Slc7a8 (solute carrier family 7 (cationic amino acid transporter, y+ system), member 8): enables, IEA; ISO
- Slc3a2 (solute carrier family 3 (activators of dibasic and neutral amino acid transport), member 2): enables, IEA; ISO
- Sfxn1 (sideroflexin 1): enables, ISS; IEA; ISO
- Slc36a1 (solute carrier family 36 (proton/amino acid symporter), member 1): enables, IDA PMID:11959859; IBA
- Slc38a3 (solute carrier family 38, member 3): enables, IEA; ISO
- Slc36a3 (solute carrier family 36 (proton/amino acid symporter), member 3): enables, IBA
- Slc36a2 (solute carrier family 36 (proton/amino acid symporter), member 2): enables, IDA PMID:11959859; IBA
- Slc36a4 (solute carrier family 36 (proton/amino acid symporter), member 4): enables, IBA; ISO
